antimonite transmembrane transport
Candida albicans SC5314, Gene Ontology annotations

The directed movement of antimonite into, out of or within a cell, or between cells, by means of some agent such as a transporter or pore.

Identifier: GO:0015699
Parent terms: is a inorganic anion transport; is a transmembrane transport
Aspect: biological process
Evidence codes: IBA biological aspect of ancestor

Genes annotated directly (1):
- ARR3 (Arr3p): involved in, IBA
